# CCR2 chemokine receptor binding

Organism: Homo sapiens
Source: Gene Ontology annotations
Aspect: molecular function
Evidence codes: IDA direct assay; IEA electronic annotation; ISS sequence or structural similarity; TAS traceable author statement

Binding to a CCR2 chemokine receptor.

Genes annotated directly (5):
- CCR2 (C-C motif chemokine receptor 2): enables, IDA PMID:15995708
- MSMP (microseminoprotein, prostate associated): enables, IDA PMID:24442440
- CCL7 (C-C motif chemokine ligand 7): enables, IEA
- DEFB106A (defensin beta 106A): enables, IDA PMID:23938203
- CCL2 (C-C motif chemokine ligand 2): enables, TAS PMID:18021937; ISS

Identifier: GO:0031727
Synonyms: monocyte chemoattractant protein 1 receptor binding
Parent terms: is a CCR chemokine receptor binding
